GO term: regulation of actin filament depolymerization
Species: Caenorhabditis elegans
Database: Gene Ontology annotations
Description: Any process that modulates the frequency, rate or extent of the disassembly of actin filaments by the removal of actin monomers from a filament.
Identifier: GO:0030834
Synonyms: regulation of actin depolymerization
Parent terms: is a regulation of actin polymerization or depolymerization; is a regulation of protein depolymerization
Regulates: regulates actin filament depolymerization
Child terms with annotated genes: negative regulation of actin filament depolymerization (10); positive regulation of actin filament depolymerization (1); regulation of barbed-end actin filament capping (1)
Aspect: biological process
Evidence codes: IEA electronic annotation

Genes annotated directly (1):
- unc-78 (Actin-interacting protein 1): involved in, IEA

Further genes annotated to more specific terms (11):
- add-1 (Adducin-related protein 1;Class II aldolase/adducin N-terminal domain-containing protein)
- cap-1 (F-actin-capping protein subunit alpha)
- cap-2 (F-actin-capping protein subunit beta)
- fli-1 (Protein flightless-1 homolog)
- gsnl-1 (Gelsolin-like protein 1)
- lev-11 (Levamisole resistant protein 11;Tropomyosin;Tropomyosin isoforms a/b/d/f;Tropomyosin isoforms c/e)
- mtpn-1 (ANK_REP_REGION domain-containing protein)
- tmd-2 (Tropomodulin)
- twf-2 (Twinfilin)
- unc-94 (Tropomodulin)
- viln-1 (HP domain-containing protein)
